# DNA replication, Okazaki fragment processing

Organism: Danio rerio
Source: Gene Ontology annotations
Aspect: biological process
Evidence codes: IEA electronic annotation

The DNA metabolic process, occurring during lagging strand synthesis, by which RNA primers are removed from Okazaki fragments, the resulting gaps filled by DNA polymerization, and the ends ligated to form a continuous strand.

Genes annotated directly (1):
- dna2 (DNA replication helicase/nuclease 2): involved in, IEA

Further genes annotated to more specific terms (1):
lig1

Identifier: GO:0033567
Parent terms: is a DNA metabolic process; part of lagging strand elongation
Child terms with annotated genes: Okazaki fragment processing involved in mitotic DNA replication (1)
